Gene list: leukotriene biosynthetic process
Species: Homo sapiens
Database: Harmonizome dataset GO Biological Process Annotations
Description: The chemical reactions and pathways resulting in the formation of leukotriene, a pharmacologically active substance derived from a polyunsaturated fatty acid, such as arachidonic acid. (Gene Ontology, GO_0019370)
Link: http://amigo.geneontology.org/amigo/term/GO:0019370
Set type: biological process
Association: gene-biological process associations from curated gene annotations
Measurement: association by literature curation

Genes (19):
ALOX5, ALOX5AP, AOPEP, FCER1A, GGT1, GGT5, GGT6, GGT7, GGTLC1, GGTLC2, LTA4H, LTC4S, MGST2, PLA2G1B, PLA2G5, PRG3, RNPEP, RNPEPL1, SYK
